mannosyltransferase activity
Xenopus tropicalis, Gene Ontology annotations

Catalysis of the transfer of a mannosyl group to an acceptor molecule, typically another carbohydrate or a lipid.

Identifier: GO:0000030
Parent terms: is a hexosyltransferase activity
Child terms with annotated genes: alpha-1,6-mannosyltransferase activity (3); alpha-1,2-mannosyltransferase activity (4); alpha-1,3-mannosyltransferase activity (2); dolichyl-phosphate-mannose-protein mannosyltransferase activity (6); GPI mannosyltransferase activity (2); dolichyl-phosphate beta-D-mannosyltransferase activity (1); tRNA-queuosine(34) beta-mannosyltransferase activity (1); beta-1,4-mannosyltransferase activity (1); alpha-1,4-mannosyltransferase activity (1); GlcNAc(2)-PP-Dol mannosyltransferase activity (5)
Aspect: molecular function
Evidence codes: IBA biological aspect of ancestor; IEA electronic annotation

Genes annotated directly (4):
- alg1 (ALG1, chitobiosyldiphosphodolichol beta-mannosyltransferase): enables, IEA; IBA
- alg3 (ALG3, alpha-1,3- mannosyltransferase): enables, IEA
- pomt1 (protein-O-mannosyltransferase 1): enables, IEA
- pomt2 (protein-O-mannosyltransferase 2): enables, IEA

Genes annotated directly: enables, IBA (9):
- dpy19l1 (dpy-19 like C-mannosyltransferase 1)
- dpy19l3 (dpy-19 like C-mannosyltransferase 3)
- dpy19l4 (dpy-19-like 4)
- pigm (phosphatidylinositol glycan anchor biosynthesis class M)
- pigv (phosphatidylinositol glycan anchor biosynthesis class V)
- tmtc1 (transmembrane and tetratricopeptide repeat containing 1)
- tmtc2 (transmembrane and tetratricopeptide repeat containing 2)
- tmtc3 (transmembrane and tetratricopeptide repeat containing 3)
- tmtc4 (transmembrane and tetratricopeptide repeat containing 4)

Further genes annotated to more specific terms (8):
alg11 alg12 alg2 alg9 dpm1 pigb pigz qtman
